Gene list: G20312EM
Species: Homo sapiens
Database: Harmonizome dataset GlyGen Glycosylated Proteins
Link: https://glygen.org/glycan/G20312EM
Set type: glycan
Association: protein-ligand (chemical) associations curated from protein association studies
Measurement: association by literature curation

Genes (81):
- HP (haptoglobin)
- CD36 (CD36 molecule (CD36 blood group))
- NTRK2 (neurotrophic receptor tyrosine kinase 2)
- ITGB1 (integrin subunit beta 1)
- QSOX1 (quiescin sulfhydryl oxidase 1)
- NECTIN4 (nectin cell adhesion molecule 4)
- SERPINA3 (serpin family A member 3)
- TPBG (trophoblast glycoprotein)
- GGTLC2 (gamma-glutamyltransferase light chain 2)
- LTF (lactotransferrin)
- LAMA2 (laminin subunit alpha 2)
- PSAP (prosaposin)
- TFRC (transferrin receptor)
- BTN1A1 (butyrophilin subfamily 1 member A1)
- ENTPD2 (ectonucleoside triphosphate diphosphohydrolase 2)
- PIGR (polymeric immunoglobulin receptor)
- M6PR (mannose-6-phosphate receptor, cation dependent)
- PTGFRN (prostaglandin F2 receptor inhibitor)
- SLC3A2 (solute carrier family 3 member 2)
- BGN (biglycan)
- CD109 (CD109 molecule)
- LAMB1 (laminin subunit beta 1)
- CD44 (CD44 molecule (IN blood group))
- CD48 (CD48 molecule)
- LGALS3BP (galectin 3 binding protein)
- TM9SF3 (transmembrane 9 superfamily member 3)
- GGT3P (gamma-glutamyltransferase 3 pseudogene)
- VWF (von Willebrand factor)
- CD276 (CD276 molecule)
- CLU (clusterin)
- INSR (insulin receptor)
- UMOD (uromodulin)
- LAMC1 (laminin subunit gamma 1)
- GGT1 (gamma-glutamyltransferase 1)
- TNFSF13 (TNF superfamily member 13)
- TREML2 (triggering receptor expressed on myeloid cells like 2)
- PRELP (proline and arginine rich end leucine rich repeat protein)
- DSG2 (desmoglein 2)
- TMEM87A (transmembrane protein 87A)
- CALU (calumenin)
- ITGA2 (integrin subunit alpha 2)
- CSN1S1 (casein alpha s1)
- PTPRK (protein tyrosine phosphatase receptor type K)
- PTGDS (prostaglandin D2 synthase)
- EPCAM (epithelial cell adhesion molecule)
- ADGRF5 (adhesion G protein-coupled receptor F5)
- HGFAC (HGF activator)
- FMOD (fibromodulin)
- APOF (apolipoprotein F)
- APOD (apolipoprotein D)
- CA6 (carbonic anhydrase 6)
- FN1 (fibronectin 1)
- SCGB2A2 (secretoglobin family 2A member 2)
- LUM (lumican)
- TIMP1 (TIMP metallopeptidase inhibitor 1)
- CD59 (CD59 molecule (CD59 blood group))
- ALCAM (activated leukocyte cell adhesion molecule)
- CP (ceruloplasmin)
- OLFML3 (olfactomedin like 3)
- MMRN1 (multimerin 1)
- LAMP1 (lysosome associated membrane protein 1)
- MRC1 (mannose receptor C-type 1)
- LAMP2 (lysosome associated membrane protein 2)
- FETUB (fetuin B)
- CD14 (CD14 molecule)
- GGT2P (gamma-glutamyltransferase 2, pseudogene)
- PTK7 (protein tyrosine kinase 7 (inactive))
- SCARB2 (scavenger receptor class B member 2)
- PROM1 (prominin 1)
- CHRDL2 (chordin like 2)
- AZGP1 (alpha-2-glycoprotein 1, zinc-binding)
- GGTLC1 (gamma-glutamyltransferase light chain 1)
- TNC (tenascin C)
- FCGBP (Fc gamma binding protein)
- PLTP (phospholipid transfer protein)
- LNPEP (leucyl and cystinyl aminopeptidase)
- C3 (complement C3)
- LCP1 (lymphocyte cytosolic protein 1)
- ENPP1 (ectonucleotide pyrophosphatase/phosphodiesterase 1)
- KLKB1 (kallikrein B1)
- VASN (vasorin)
